# locomotory behavior

Organism: Mus musculus
Source: miEAA, miRPathDB GO Biological process mature

microRNAs (5):
mmu-miR-151-3p, mmu-miR-206-3p, mmu-miR-378b, mmu-miR-463-3p, mmu-miR-653-5p
